Gene list: vesicle localization
Species: Homo sapiens
Database: Harmonizome dataset GO Biological Process Annotations 2015
Description: Any process in which a vesicle or vesicles are transported to, and/or maintained in, a specific location. (Gene Ontology, GO_0051648)
Link: http://amigo.geneontology.org/amigo/term/GO:0051648
Set type: biological process

Genes (50):
- MLPH (melanophilin)
- PIK3CG (phosphatidylinositol-4,5-bisphosphate 3-kinase catalytic subunit gamma)
- NDEL1 (nudE neurodevelopment protein 1 like 1)
- RAB11B (RAB11B, member RAS oncogene family)
- RAB27B (RAB27B, member RAS oncogene family)
- RASGRP1 (RAS guanyl releasing protein 1)
- HTT (huntingtin)
- MYO1A (myosin IA)
- RAB11A (RAB11A, member RAS oncogene family)
- PAFAH1B1 (platelet activating factor acetylhydrolase 1b regulatory subunit 1)
- VPS33B (VPS33B late endosome and lysosome associated)
- SYNDIG1 (synapse differentiation inducing 1)
- KIF3A (kinesin family member 3A)
- RAB1A (RAB1A, member RAS oncogene family)
- DYNC1I1 (dynein cytoplasmic 1 intermediate chain 1)
- NLGN1 (neuroligin 1)
- MREG (melanoregulin)
- HAP1 (huntingtin associated protein 1)
- MYO7A (myosin VIIA)
- DCTN1 (dynactin subunit 1)
- BLOC1S6 (biogenesis of lysosomal organelles complex 1 subunit 6)
- BLOC1S3 (biogenesis of lysosomal organelles complex 1 subunit 3)
- ASIP (agouti signaling protein)
- ARL6 (ARF like GTPase 6)
- VPS33A (VPS33A core subunit of CORVET and HOPS complexes)
- NDE1 (nudE neurodevelopment protein 1)
- FNBP1L (formin binding protein 1 like)
- BLOC1S5 (biogenesis of lysosomal organelles complex 1 subunit 5)
- TPGS1 (tubulin polyglutamylase complex subunit 1)
- GPR143 (G protein-coupled receptor 143)
- TCF7L2 (transcription factor 7 like 2)
- BBS7 (Bardet-Biedl syndrome 7)
- KIF5B (kinesin family member 5B)
- PRKCZ (protein kinase C zeta)
- KIF3B (kinesin family member 3B)
- RAB25 (RAB25, member RAS oncogene family)
- MAP2K1 (mitogen-activated protein kinase kinase 1)
- KIF13A (kinesin family member 13A)
- BBS5 (Bardet-Biedl syndrome 5)
- MKKS (MKKS centrosomal shuttling protein)
- RAB17 (RAB17, member RAS oncogene family)
- RAB27A (RAB27A, member RAS oncogene family)
- FYCO1 (FYVE and coiled-coil domain autophagy adaptor 1)
- KIFAP3 (kinesin associated protein 3)
- CLN3 (CLN3 lysosomal/endosomal transmembrane protein, battenin)
- BBS2 (Bardet-Biedl syndrome 2)
- DCTN2 (dynactin subunit 2)
- MYO5A (myosin VA)
- BBS4 (Bardet-Biedl syndrome 4)
- WASL (WASP like actin nucleation promoting factor)
